# Alveolar pneumocyte Type II, Alveolus

Organism: Mus musculus
Source: CellMarker 2.0
Tissue: Alveolus
Condition: normal

Marker genes (10):
- Abca3 (ATP-binding cassette, sub-family A member 3): experiment (PMID 32750316)
- Acly (ATP citrate lyase): experiment (PMID 32750316)
- Cebpa (CCAAT/enhancer binding protein alpha): experiment (PMID 32750316)
- Cpm (carboxypeptidase M): experiment (PMID 32750316)
- Etv5 (ets variant 5): experiment (PMID 32750316)
- Lpcat1 (lysophosphatidylcholine acyltransferase 1): experiment (PMID 32750316)
- Nr4a1 (nuclear receptor subfamily 4, group A, member 1): experiment (PMID 32750316)
- Sftpa1 (surfactant associated protein A1): experiment (PMID 32750316)
- Sftpc (surfactant associated protein C): experiment (PMID 32750316)
- Soat1 (sterol O-acyltransferase 1): experiment (PMID 32750316)

Papers: Inflammatory Signals Induce AT2 Cell-Derived Damage-Associated Transient Progenitors that Mediate Alveolar Regeneration. Cell stem cell 2020 (PMID 32750316)
